Set: PMC10359315-41598 2023 37732 MOESM1 ESM.pdf-0-EEF2K EEF2K
Species: Homo sapiens
Database: Enrichr library Rummagene kinases
Study: PMC10359315
Set type: gene sets mined from supplementary tables of open-access papers
Resource: https://rummagene.com/

Genes (23):
ACVRL1, CERK, EDEM3, EIF4EBP2, EXTL3, FRMD8, FRMD8P1, GSTT1, HSPA12A, ITSN1, MIS18BP1, MTMR4, NFIA, NUP50, PCNA, PPP2R5D, RESF1, SAP30L, SERPINE1, TCEAL1, TCTN2, TNFRSF1B, ZCCHC24
